Thioridazine hydrochloride
Homo sapiens, DSigDB

Evidence: ChEMBL activity

Targets (6):
- BAZ2B (bromodomain adjacent to zinc finger domain 2B): Potency 31622.8 nM
- EHMT2 (euchromatic histone lysine methyltransferase 2): Potency 39810.7 nM; Potency 25118.9 nM
- KDM4A (lysine demethylase 4A): Potency 50118.7 nM
- MPHOSPH8 (M-phase phosphoprotein 8): Potency 11220.2 nM
- NPSR1 (neuropeptide S receptor 1): Potency 12589.3 nM
- TP53 (tumor protein p53): Potency 12589.3 nM
